Transcription factor: ZNF570 (zinc finger protein 570)
Species: Homo sapiens
Database: ChEA3 tissue library, muscle
Content: genes co-expressed with the factor in samples of this tissue

Co-expressed genes (300):
ZNF791, KIN, ZNF595, ZNF234, ZNF557, ZNF626, ZNF490, ZNF674, ZNF430, TRAPPC2, ZNF665, THAP6, GPALPP1, ZNF225, ZNF283, METTL6, SANBR, ZNF101, ESCO1, CEP57L1, TMEM116, ZNF766, GTPBP10, KRABD5, ZNF440,
ZNF429, CYP20A1, ZRANB3, ZNF250, ZNF506, TRNT1, CCDC66, ZNF100, ZNF136, TRMT10B, MPLKIP, ZNF615, CCL28, ALG14, C9orf85, ZNF44, ZNF141, ZNF426, ZNF483, AFG2A, SGK3, TAF8, ZNF708, ZNF264, ZNF675,
CENPC, ATG10, NANOG, ZMYM6, USP8, ZNF347, ZNF383, SHPRH, MAP3K13, ZFP14, LY9, ZNF527, SLC38A6, CRX, ZNF667, ZNF543, SLC25A16, TSEN2, COX18, SDCCAG8, SLC60A2, MOGAT3, ZNF549, TYW5, ZNF233,
TOR1AIP2, ZNF891, TRIP11, ZNF70, PPP5D1P, IL12RB1, NAPG, MORN3, MCPH1, VTI1A, MRPS17P1, HAMP, MS4A10, ZNF713, ZNF546, METTL8, LRRC74B, ZNF486, ZNF563, FAAP24, MYCBPAP, ZNF829, NEK5, ZNF568, ZNF765,
USP37, CWF19L2, ZBTB8A, ZNF737, GOSR1, CYP4F8, LRRC57, SPIB, TSPAN10, ZBTB3, ZFP82, RP11-586D19.1, MITD1, ZNF555, ZNF616, LRTOMT, RP11-526A4.1, C2orf92, RRN3P1, IZUMO1, AC156455.2, FERRY3, AMN1, CACNA1A, ZNF844,
ZNF605, PIK3C3, ZNF583, ZNF382, MEIOC, ZNF200, CEP295, DNAI4, DLEU1, DNAAF1, TAS2R4, CYP1A2, NOL9, NKAP, TMEM68, NUGGC, RP5-1063M23.3, ZNF431, ZNF585A, TTC5, RP11-111M22.2, SCAI, GDAP2, NLRP12, CCDC171,
PDZD7, GABPB2, MTFMT, ZNF726, CFAP97D1, MIGA1, ZNF714, NPAT, ZNF284, FAM227A, AC073333.1, ZNF701, RSBN1L, ZNF208, UGT1A1, CCDC198, ZNF808, CNR2, POLK, STRC, FRG1HP, CCDC90B, ZNF619, MRPL42, CNOT2,
SEC14L6, ZNF599, ZBTB35, ZBTB25, EFCAB11, AMD1P4, UEVLD, ARL17B, LCN15, NME6, SRFBP1, ZNF790, VWA5B1, RAD51C, TRIM73, DISP2, COX6B2, ZNF8, PLPP2, ICE2, RP11-849H4.2, GMEB1, MTO1, ZNF439, C2orf81,
CFAP221, CYP3A43, CCDC144BP, CEP44, LINC02898, AGO3, CEP126, ACKR2, THADA, RP5-1000K24.2, METTL2B, ALPK1, CTD-2026D20.3, ABRAXAS1, KANSL1L, ALG11, ZBTB8B, ZNF826P, TCF23, EPC1, FBXL20, ZNF7, C8orf44, NWD1, PAAF1,
PXMP4, SPN, ZNF280D, TTC39B, TSLIG3C, ZNF736, CPSF2, RUFY2, AP3B2, PDE12, ZNF227, CASP10, SLC35E3, CCDC186, ZNF26, CMSS1, ZNF774, ANKS4B, BBIP1, ANGEL2, ZNF880, CCR4, SH2D3A, RHBG, POLN,
ZNF43, ZNF493, ZNF19, ZNF470, HYKK, ERCC4, WHAMMP3, FAM221A, PIGL, RP11-9J18.1, CATSPER2, RPS6KA5, ZNF585B, GTF2IP7, TCEANC, ZNF573, NPFFR1, PXYLP1, PTPN7, NBEAL1, ACOXL, SMG1P7, KLRK1, SPP2, PUS10,
CHRNB4, ZNF621, HINFP, ZNF528, LINS1, RP11-454F8.2, PIAS2, ARSG, ATAD3C, ZNF836, BCLAF3, ZBTB37, KIR3DX1, EFCAB5, DDX25, ZNF717, CFAP74, CTB-134H23.3, ZNF432, RP11-286N22.8, BCAS4, CCDC144CP, DPH6, TYW1, ZNF680
